Organism: Homo sapiens
Source: BloodGen3 blood transcription modules
Method: co-expression across 16 blood transcriptome conditions

Genes (42):
- SLC50A1 (solute carrier family 50 member 1)
- LYPLA2P1 (LYPLA2 pseudogene 1)
- SH2D2A (SH2 domain containing 2A)
- SLX1B (structure-specific endonuclease subunit SLX1B)
- LOC729196
- TARS2 (threonyl-tRNA synthetase 2, mitochondrial)
- LOC650020
- CDK5R1 (cyclin dependent kinase 5 regulatory subunit 1)
- UNC119 (unc-119 lipid binding chaperone)
- RFNG (RFNG O-fucosylpeptide 3-beta-N-acetylglucosaminyltransferase)
- FAM86C1P (family with sequence similarity 86 member C1, pseudogene)
- TBC1D17 (TBC1 domain family member 17)
- RTP5 (receptor transporter protein 5 (putative))
- PCK2 (phosphoenolpyruvate carboxykinase 2, mitochondrial)
- TUBG1 (tubulin gamma 1)
- LOC653204
- ZNF493 (zinc finger protein 493)
- TAF6 (TATA-box binding protein associated factor 6)
- TOR2A (torsin family 2 member A)
- PRKCSH (PRKCSH beta subunit of glucosidase II)
- PRCC (proline rich mitotic checkpoint control factor)
- SLX1A (structure-specific endonuclease subunit SLX1A)
- POMZP3 (POM121 and ZP3 fusion)
- MGAT4B (alpha-1,3-mannosyl-glycoprotein 4-beta-N-acetylglucosaminyltransferase B)
- CPNE5 (copine 5)
- LOC652734
- ACOT1 (acyl-CoA thioesterase 1)
- LOC648581
- TMC8 (transmembrane channel like 8)
- PEDS1-UBE2V1 (PEDS1-UBE2V1 readthrough)
- NBL1 (NBL1, DAN family BMP antagonist)
- TP53 (tumor protein p53)
- NPDC1 (neural proliferation, differentiation and control 1)
- AHDC1 (AT-hook DNA binding motif containing 1)
- MAVS (mitochondrial antiviral signaling protein)
- FUOM (fucose mutarotase)
- PPP2R5D (protein phosphatase 2 regulatory subunit B'delta)
- ANO8 (anoctamin 8)
- SSBP4 (single stranded DNA binding protein 4)
- LOC728452 (POM121 membrane glycoprotein (rat) pseudogene)
- TTC7A (tetratricopeptide repeat domain 7A)
- PLEKHG1 (pleckstrin homology and RhoGEF domain containing G1)

Module: M16.53
Module aggregate: A8
